Bortezomib
Homo sapiens, DSigDB

Evidence: approved drug, ChEMBL activity

Targets (8):
- CAPN1 (calpain 1)
- CTSB (cathepsin B)
- CTSL (cathepsin L)
- F12 (coagulation factor XII)
- F2 (coagulation factor II, thrombin)
- PLAT (plasminogen activator, tissue type)
- PLG (plasminogen)
- PSMB5 (proteasome 20S subunit beta 5)
